microRNA set: neuroinflammatory response
Species: Homo sapiens
Database: miEAA, miRPathDB GO Biological process mature

microRNAs (5):
hsa-miR-199a-5p hsa-miR-143-3p hsa-miR-451a hsa-miR-223-3p hsa-miR-146a-5p
